# nuclear scf ubiquitin ligase complex

Organism: Homo sapiens
Source: Harmonizome dataset COMPARTMENTS Text-mining Protein Localization Evidence Scores
Set type: cellular component
Association: protein-cellular component associations from automated text-mining of biomedical literature
Measurement: association by text-mining

A ubiquitin ligase complex, located in the nucleus, in which a cullin from the Cul1 subfamily and a RING domain protein form the catalytic core; substrate specificity is conferred by a Skp1 adaptor and an F-box protein. SCF complexes are involved in targeting proteins for degradation by the proteasome. The best characterized complexes are those from yeast and mammals (with core subunits named Cdc53/Cul1, Rbx1/Hrt1/Roc1). (Gene Ontology, GO_0043224)

Genes (5):
- ZC3HC1 (zinc finger C3HC-type containing 1)
- SKP2 (S-phase kinase associated protein 2)
- CDKN1B (cyclin dependent kinase inhibitor 1B)
- CCNB1 (cyclin B1)
- CDK1 (cyclin dependent kinase 1)
